GTPase activity
Homo sapiens, Harmonizome dataset GO Molecular Function Annotations 2025

Catalysis of the reaction: GTP + H2O = GDP + phosphate. (Gene Ontology, GO_0003924)

Link: http://amigo.geneontology.org/amigo/term/GO:0003924
Set type: molecular function
Association: gene-molecular function associations from curated gene annotations
Measurement: association by literature curation

Genes (267):
ABCA4, ABCE1, AGAP1, AGAP2, AGAP3, AGAP4, AGAP5, AGAP6, AGAP9, AKR1B10, ARF1, ARF4, ARF6, ARFRP1, ARHGAP5, ARHGDIB, ARL2, ARL8A, ARL8B, ATL1, ATL2, ATL3, BCL11B, BMS1, CDC42,
CRACR2A, DDX3X, DIRAS1, DIRAS2, DIRAS3, DNAJC27, DNM1, DNM1L, DNM2, DNM3, DRG2, EEF1A1, EEF1A2, EEF2, EEFSEC, EFL1, EFTUD2, EIF5B, ENTPD7, ERAS, GBP1, GBP2, GBP4, GBP5, GBP6,
GBP7, GCH1, GFM1, GFM2, GIMAP7, GMNN, GNA11, GNA12, GNA13, GNA14, GNA15, GNAI1, GNAI2, GNAI3, GNAL, GNAO1, GNAQ, GNAS, GNAT1, GNAT2, GNAT3, GNAZ, GNB1, GNB2, GNB3,
GNB5, GNG10, GNG11, GNG3, GNG5, GNG8, GNGT1, GNGT2, GNL1, GNL2, GPN1, GPN2, GPN3, GSPT1, GSPT2, GTPBP1, GTPBP10, GTPBP4, HBS1L, HRAS, IFT22, IFT27, IRGM, IRGQ, LRRK2,
LSG1, MED12, MFN1, MFN2, MMAA, MMUT, MRAS, MTG1, MTG2, MX1, MX2, NCOA3, NKIRAS1, NKIRAS2, NLRP10, NRAS, NUGGC, RAB11A, RAB12, RAB13, RAB14, RAB17, RAB18, RAB19, RAB1A,
RAB1B, RAB20, RAB21, RAB22A, RAB23, RAB24, RAB25, RAB26, RAB27A, RAB27B, RAB28, RAB29, RAB2A, RAB2B, RAB30, RAB31, RAB32, RAB33A, RAB33B, RAB34, RAB35, RAB36, RAB37, RAB38, RAB39A,
RAB39B, RAB3A, RAB3B, RAB3C, RAB3D, RAB40A, RAB40AL, RAB40B, RAB40C, RAB41, RAB42, RAB43, RAB44, RAB4A, RAB4B, RAB5A, RAB5B, RAB5C, RAB6A, RAB6B, RAB6C, RAB6D, RAB7A, RAB8A, RAB8B,
RAB9A, RABL2A, RABL2B, RABL3, RAC2, RALA, RALB, RAN, RAP1A, RAP1B, RAP1GAP, RAP2A, RAP2B, RAP2C, RASD2, RASEF, RASL10A, RASL12, RERG, RGS1, RGS10, RGS11, RGS12, RGS14, RGS16,
RGS17, RGS18, RGS19, RGS2, RGS20, RGS21, RGS3, RGS4, RGS5, RGS6, RGS7, RGS8, RGS9BP, RHEB, RHEBL1, RHOA, RHOB, RHOBTB1, RHOBTB2, RHOC, RHOF, RHOG, RHOH, RHOJ, RHOQ,
RHOT1, RHOT2, RHOU, RHOV, RIT2, RNASE1, RND1, RND2, RND3, RNF112, RRAGA, RRAGB, RRAGC, RRAGD, RRAS, RRAS2, SAR1A, SAR1B, SEPTIN1, SEPTIN10, SEPTIN11, SEPTIN12, SEPTIN14, SEPTIN2, SEPTIN3,
SEPTIN4, SEPTIN5, SEPTIN6, SEPTIN7, SEPTIN8, SEPTIN9, SRP54, SRPRA, SYNGAP1, TBCC, TPPP, TRIM23, TSR1, TUBA1B, TUFM, VTA1, ZNG1E
